Organism: Saccharomyces cerevisiae
Source: YeastEnrichr library PPI Hubs BioGRID 2018
Set type: interaction partners of the named gene

Genes (100):
YRA1, DHH1, NOP53, PUF2, GTA1, GZF3, NAM8, RPB4, HEM13, ASR1, ORC1, GON7, YGR111W, WHI3, FRD1, STM1, RPB5, NKP2, YJR096W, YIL060W, PAI3, BFR1, MSL5, RPB11, CYC8,
RUB1, RTR1, SPT4, RPO21, ICL1, RPO26, UBP10, PUF3, LPX2, HIST1H3G, TFG1, RPS14A, SPO12, RPF2, MUD1, DPS1, RPC10, TKL1, TFG2, BIM1, INO2, NDL1, PCK1, RPB10, VPS72,
RPT4, RNR4, ENO2, COY1, SIP2, DSN1, HHT2, RPT5, CCR4, YPT11, NNF1, YDL086W, HHF2, OPT2, HDA2, MPT5, HHT1, RPB2, COG3, ARP2, TYE7, ISW1, NAB2, CMD1, RPB8,
NNF2, LYS21, HCR1, SPC72, ATP17, SPT5, OYE3, NUF2, AME1, RCO1, STB2, ARR2, SSB1, ASF1, MRX18, RPB7, NPA3, RPB3, UTP22, RPN7, RPB9, PRE10, MUD2, ADE12, HHF1

Gene list: SET2
